Organism: Gallus gallus
Source: Gene Ontology annotations
Aspect: biological process
Evidence codes: IEA electronic annotation

Genes annotated directly (2):
- DLG2 (discs large MAGUK scaffold protein 2): involved in, IEA
- MAP1A (microtubule associated protein 1A): involved in, IEA

GO term: retrograde axonal protein transport
The directed movement of proteins along microtubules from the cell periphery toward the cell body in nerve cell axons.
Identifier: GO:0099642
Parent terms: is a retrograde axonal transport; is a axo-dendritic protein transport
